VEXAS syndrome
Homo sapiens, Alliance of Genome Resources disease annotations

A syndrome that is characterized by blood clots in veins, recurrent fevers, pulmonary abnormalities and vacuoles in myeloid cells and that has material basis in mutation in the UBA1 gene on chromosome Xp11.

Identifier: DOID:0080828
Synonyms: vacuoles, E1 enzyme, X-linked, autoinflammatory and somatic syndrome; VEXAS
Parent terms: is a X-linked monogenic disease; is a syndrome; is a autoimmune disease
Evidence codes: IAGP association of genotype and phenotype

Associated genes (1):
- UBA1 (ubiquitin like modifier activating enzyme 1): implicated, IAGP
